# positive regulation of endothelial cell chemotaxis by VEGF-activated vascular endothelial growth factor receptor signaling pathway

Organism: Rattus norvegicus
Source: Gene Ontology annotations
Aspect: biological process
Evidence codes: ISO sequence orthology

The series of molecular signals initiated by the binding of a vascular endothelial growth factor (VEGF) to its receptor on the surface of a cell, which activates or increases the frequency, rate or extent of endothelial cell chemotaxis.

Genes annotated directly (1):
- Vegfa (vascular endothelial growth factor A): involved in, ISO

Identifier: GO:0038033
Synonyms: positive regulation of endothelial cell chemotaxis by VEGF-activated vascular endothelial growth factor receptor signalling pathway; positive regulation of endothelial cell chemotaxis by VEGF/VEGFR signaling pathway; VEGF-VEGFR-induced endothelial cell chemotaxis
Parent terms: is a positive regulation of cell migration by vascular endothelial growth factor signaling pathway; is a vascular endothelial growth factor receptor signaling pathway; is a positive regulation of endothelial cell chemotaxis
